GO term: malate synthase activity
Species: Candida albicans SC5314
Database: Gene Ontology annotations
Description: Catalysis of the reaction: acetyl-CoA + glyoxylate + H2O = (S)-malate + CoA + H+.
Identifier: GO:0004474
Parent terms: is a acyltransferase activity, acyl groups converted into alkyl on transfer
Aspect: molecular function
Evidence codes: IBA biological aspect of ancestor; ISS sequence or structural similarity

Genes annotated directly (1):
- MLS1 (malate synthase): enables, ISS PMID:11452311; IBA
